# lupan-3beta,20-diol synthase activity

Organism: Arabidopsis thaliana
Source: Gene Ontology annotations
Aspect: molecular function
Evidence codes: EXP inferred from experiment; IEA electronic annotation

Catalysis of the reaction: lupan-3beta,20-diol = (S)-2,3-epoxysqualene + H2O.

Genes annotated directly (1):
- LUP1 (lupeol synthase 1): enables, EXP PMID:10930257; EXP PMID:11247608; IEA

Identifier: GO:0102245
Parent terms: is a hydro-lyase activity
